# melanosome

Organism: Homo sapiens
Source: Harmonizome dataset GO Cellular Component Annotations 2023
Set type: cellular component
Association: gene-cellular component associations from curated gene annotations
Measurement: association by literature curation

A tissue-specific, membrane-bounded cytoplasmic organelle within which melanin pigments are synthesized and stored. Melanosomes are synthesized in melanocyte cells. (Gene Ontology, GO_0042470)

Genes (32):
- ABCB6 (ATP binding cassette subfamily B member 6 (LAN blood group))
- APOE (apolipoprotein E)
- ATP7A (ATPase copper transporting alpha)
- BACE2 (beta-secretase 2)
- CTNS (cystinosin, lysosomal cystine transporter)
- DCT (dopachrome tautomerase)
- GCHFR (GTP cyclohydrolase I feedback regulator)
- GPR143 (G protein-coupled receptor 143)
- HPS4 (HPS4 biogenesis of lysosomal organelles complex 3 subunit 2)
- ITGB3 (integrin subunit beta 3)
- MFSD12 (major facilitator superfamily domain containing 12)
- MLANA (melan-A)
- MREG (melanoregulin)
- MYO5A (myosin VA)
- OCA2 (OCA2 melanosomal transmembrane protein)
- PMEL (premelanosome protein)
- RAB17 (RAB17, member RAS oncogene family)
- RAB27A (RAB27A, member RAS oncogene family)
- RAB27B (RAB27B, member RAS oncogene family)
- RAB29 (RAB29, member RAS oncogene family)
- RAB32 (RAB32, member RAS oncogene family)
- RAB38 (RAB38, member RAS oncogene family)
- RAB9A (RAB9A, member RAS oncogene family)
- SGSM2 (small G protein signaling modulator 2)
- SLC45A2 (solute carrier family 45 member 2)
- SYTL1 (synaptotagmin like 1)
- SYTL2 (synaptotagmin like 2)
- TH (tyrosine hydroxylase)
- TMEM33 (transmembrane protein 33)
- TPCN2 (two pore segment channel 2)
- TYR (tyrosinase)
- TYRP1 (tyrosinase related protein 1)

Link: http://amigo.geneontology.org/amigo/term/GO:0042470
